# 2-aminoadipic 2-oxoadipic aciduria ORPHA:79154

Organism: Homo sapiens
Source: Enrichr library Orphanet Augmented 2021
Set type: genes associated with a disease
Resource: http://www.orphadata.org/

Genes (101):
ACAD10, ACADSB, ALDH5A1, ALDH6A1, BCKDHB, BPHL, BRCA1, BRI3BP, CBR4, CECR2, CELF1, CHDH, CLPX, COG8, COX15, CPSF2, CPT2, CTPS2, DARS2, DBT, DDI2, DHFR, DHODH, DHTKD1, DNA2,
DTWD2, EARS2, EHMT1, ESRP2, FREM2, GREB1, GSE1, GSTCD, GSTZ1, GTF2I, HRG, IREB2, IVD, JADE3, KCTD3, KIAA1958, KNOP1, L2HGDH, LARP4B, LRPPRC, MCCC1, MCCC2, MMAB, MPHOSPH9, MRS2,
MSH6, MTARC1, MTHFD1, MTMR4, NDUFS1, NIPSNAP1, NLN, NUCKS1, NUP133, NUP155, NUP43, OGDHL, OSBPL9, PANK1, PARP1, PAXIP1, PCCA, PCCB, PECR, PEX1, PHKA2, POLA1, POLE, POU2F1, PRR14L,
PTCD3, PTGR2, QPRT, SCO1, SEPHS1, SETDB1, SFXN2, SHMT1, SHPK, SIRT5, SLC37A4, SMARCC1, SORD, SPRYD4, STRBP, SUDS3, SUOX, TARS2, TIMELESS, TMEM192, TMEM97, TMPO, TNPO3, TRIM24, USP6NL,
ZYG11A
